Organism: Homo sapiens
Source: Harmonizome dataset Reactome Pathways 2014
Set type: pathway

Genes (109):
BLNK, BTRC, CASP1, CBL, CDK1, CHUK, CRK, CRKL, CSF2, CSF2RA, CSF2RB, CUL1, FYN, GAB2, GRB2, HCK, HGF, HRAS, IKBKB, IKBKG, IL18, IL1A, IL1B, IL1R1, IL1R2,
IL1RAP, IL1RN, IL2, IL2RA, IL2RB, IL2RG, IL3, IL3RA, IL5, IL5RA, IL6, IL6R, IL6ST, IL7, IL7R, INPP5D, INPPL1, IRAK1, IRAK2, IRAK3, IRAK4, JAK1, JAK2, JAK3, KRAS,
LCK, LYN, MAP2K1, MAP2K2, MAP2K4, MAP2K6, MAP3K3, MAP3K7, MAP3K8, MAPK1, MAPK3, MYD88, NFKB1, NFKB2, NOD1, NOD2, NRAS, PELI1, PELI2, PELI3, PIK3CA, PIK3CB, PIK3CD, PIK3R1, PIK3R2,
PIK3R3, PRKACA, PTK2B, PTPN11, PTPN6, RAF1, RAPGEF1, RBX1, RELA, RIPK2, SHC1, SKP1, SOCS3, SOS1, SQSTM1, STAT1, STAT3, STAT5A, STAT5B, SYK, TAB1, TAB2, TAB3, TEC, TNIP2,
TOLLIP, TRAF6, TYK2, UBE2N, UBE2V1, VAV1, YES1, YWHAB, YWHAZ

Set: Signaling by Interleukins
Link: http://www.reactome.org/PathwayBrowser/#/R-HSA-449147
